Organism: Homo sapiens
Source: CellMarker 2.0
Tissue: Pleura
Condition: Malignant Mesothelioma

Marker genes (1):
- HBME-1: experiment (PMID 9023557)

Cell type: Mesothelioma cell, Pleura, Malignant Mesothelioma
Cell Ontology: CL:0001064
Papers: Immunohistochemical phenotype of malignant mesothelioma: predictive value of CA125 and HBME-1 expression. Histopathology 1997 (PMID 9023557)
